# aspartyl-tRNA aminoacylation

Organism: Rattus norvegicus
Source: Gene Ontology annotations
Aspect: biological process
Evidence codes: IBA biological aspect of ancestor; IEA electronic annotation; ISO sequence orthology

The process of coupling aspartate to aspartyl-tRNA, catalyzed by aspartyl-tRNA synthetase. The aspartyl-tRNA synthetase is a class-II synthetase. The activated amino acid is transferred to the 3'-OH group of an aspartic acid accetping tRNA.

Genes annotated directly (2):
- Dars1 (aspartyl-tRNA synthetase 1): involved in, IEA; IBA; ISO
- Dars2 (aspartyl-tRNA synthetase 2 (mitochondrial)): involved in, IBA

Identifier: GO:0006422
Parent terms: is a tRNA aminoacylation for protein translation
